Classical Monocyte (id:119)
Homo sapiens, Enrichr library HuBMAP ASCT plus B augmented w RNAseq Coexpression

Set type: marker genes of a cell type
Resource: https://hubmapconsortium.github.io/ccf-asct-reporter/

Genes (102):
ADGRE3, AIF1, AOAH, APOBEC3A, AQP9, C1orf162, C5AR1, CCR1, CCR2, CCR5, CD14, CD300A, CD300C, CD300E, CD300LB, CD300LF, CD86, CEACAM3, CEACAM4, CFP, CLEC10A, CLEC12A, CLEC4A, CLEC4D, CLEC4E,
CLEC5A, CLEC7A, CR1, CSF1R, CSF3R, CTSS, CXCR1, CXCR2, CXCR2P1, CYBB, CYTH4, FCER1A, FCER1G, FCGR1A, FCGR2A, FCGR2C, FCGR3A, FCGR3B, FCN1, FGL2, FGR, FPR1, FPR2, GAPT, HCK,
HK3, IGSF6, ITGAM, ITGAX, JAML, LILRA1, LILRA2, LILRA3, LILRA5, LILRA6, LILRB2, LILRB3, LIPN, LRRC25, LST1, LY86, LYZ, MEFV, MNDA, MPEG1, MS4A14, MS4A6A, MS4A7, MYO1F, NCF1,
NCF1B, NCF1C, NCF2, NFAM1, P2RY13, PILRA, PTAFR, RGS18, RNASE2, RNASE6, S100A12, S100A8, S100A9, SIGLEC5, SIGLEC7, SIGLEC9, SIRPB1, SIRPB2, SIRPD, SLC11A1, SPI1, TLR2, TLR8, TREM1, TYROBP,
VCAN, VNN2
